Organism: Drosophila melanogaster
Source: Alliance of Genome Resources disease annotations
Further genes annotated only to more specific terms: 730
Evidence codes: IEA electronic annotation

Associated genes (357):
- Hsp67Ba (Heat shock gene 67Ba): implicated via orthology, IEA based on Cryab (Rno)
- Spn31A: implicated via orthology, IEA based on Agt (Rno), SERPINA1 (Hsa)
- ND-30: marker via orthology, IEA based on Ndufs3 (Rno)
- fz: marker via orthology, IEA based on Fzd2 (Rno)
- Snmp1: implicated via orthology, IEA based on Cd36 (Rno); IEA based on CD36 (Hsa) | marker via orthology, IEA based on CD36 (Hsa), Cd36 (Rno)
- Pgi: implicated, CEA (P{UAS-Pgi.T}unspecified) PMID:36180527
- CycD (Cyclin D): marker via orthology, IEA based on Ccnd2 (Rno)
- Drice: marker via orthology, IEA based on Casp3 (Rno)
- Pde9 (Phosphodiesterase 9): implicated via orthology, IEA based on Pde9a (Rno)
- InR: implicated via orthology, IEA based on Igf1r (Rno)
- Dcp-1: marker via orthology, IEA based on Casp3 (Rno)
- Bhmt: implicated via orthology, IEA based on MTR (Hsa)
- CG6431: implicated via orthology, IEA based on LIPC (Hsa) | marker via orthology, IEA based on Lpl (Rno)
- Gs2: implicated via orthology, IEA based on GLUL (Hsa)
- shg (shotgun): marker via orthology, IEA based on Cdh5 (Rno)
- CG4408: implicated via orthology, IEA based on CPB2 (Hsa)
- Ccn: implicated via orthology, IEA based on Ccn2 (Rno); IEA based on CCN1 (Hsa)
- CG10086: implicated via orthology, IEA based on Txnip (Rno)
- CG32638: marker via orthology, IEA based on Agtrap (Rno)
- glob1: implicated via orthology, IEA based on Mb (Rno); IEA based on MB (Hsa)
- Spn42Dd: implicated via orthology, IEA based on Agt (Rno), SERPINA1 (Hsa)
- AnxB10: marker via orthology, IEA based on Anxa5 (Rno)
- CG1105: implicated via orthology, IEA based on Txnip (Rno)
- CaMKII: marker via orthology, IEA based on Camk2d (Rno)
- Spn88Ea: implicated via orthology, IEA based on Agt (Rno), SERPINA1 (Hsa)
- Hsp60C: marker via orthology, IEA based on Hspd1 (Rno) | implicated via orthology, IEA based on HSPD1 (Hsa)
- foxo (forkhead box, sub-group O): marker via orthology, IEA based on Foxo3 (Rno)
- lic: implicated via orthology, IEA based on Map2k3 (Rno)
- Pop2: implicated, CEA (P{TRiP.HM05235}unspecified) PMID:32471864
- Thor: implicated via orthology, IEA based on Eif4ebp1 (Rno)
- Gcn5: implicated via orthology, IEA based on KAT2B (Hsa)
- Pxt: marker via orthology, IEA based on MPO (Hsa)
- eIF4E6: implicated via orthology, IEA based on Eif4e (Rno)
- Pvr (PDGF- and VEGF-receptor related): marker via orthology, IEA based on FLT1 (Hsa), KDR (Hsa), Pdgfrb (Rno)
- ItgaPS4: implicated via orthology, IEA based on ITGA2 (Hsa)
- Sirt1: marker via orthology, IEA based on Sirt1 (Rno)
- HDAC1: marker via orthology, IEA based on Hdac1 (Rno)
- Bap60: marker via orthology, IEA based on Smarcd3 (Rno)
- Men-b: marker via orthology, IEA based on Me1 (Rno), Me2 (Rno)
- inaC (inactivation no afterpotential C): implicated via orthology, IEA based on Prkca (Rno), Prkcb (Rno)
- Ank2: implicated via orthology, IEA based on ANK2 (Hsa)
- CatB: marker via orthology, IEA based on Cat (Rno)
- COX5BL: marker via orthology, IEA based on Cox5b (Rno)
- Pkc98E: implicated via orthology, IEA based on Prkce (Rno)
- LpR1 (Lipophorin receptor 1): marker via orthology, IEA based on Vldlr (Rno)
- Loxl2: marker via orthology, IEA based on Loxl1 (Rno)
- CG18641: marker via orthology, IEA based on Lpl (Rno) | implicated via orthology, IEA based on LIPC (Hsa)
- Dop2R (Dopamine 2-like receptor): implicated via orthology, IEA based on Drd2 (Rno)
- Tg (Transglutaminase): implicated via orthology, IEA based on F13A1 (Hsa), Tgm2 (Rno)
- Muc11A: marker via orthology, IEA based on MUC1 (Hsa)
- Pp2B-14D: implicated via orthology, IEA based on PPP3CB (Hsa), Ppp3ca (Rno), Ppp3cb (Rno)
- AdoR: implicated via orthology, IEA based on Adora1 (Rno)
- dl: implicated via orthology, IEA based on Rela (Rno)
- CG17636: marker via orthology, IEA based on GGT1 (Hsa)
- Nep3: marker via orthology, IEA based on Ece1 (Rno)
- CG2915: implicated via orthology, IEA based on CPB2 (Hsa)
- bs: implicated via orthology, IEA based on SRF (Hsa)
- CG8299: implicated via orthology, IEA based on KLK1 (Hsa)
- nej: marker via orthology, IEA based on Ep300 (Rno)
- Spn53F: implicated via orthology, IEA based on Agt (Rno), SERPINA1 (Hsa)
- Myc: implicated via orthology, IEA based on Myc (Rno)
- CG4017: implicated via orthology, IEA based on CPB2 (Hsa)
- Mlp84B (Muscle LIM protein at 84B): marker via orthology, IEA based on Csrp3 (Rno)
- eIF4E4 (eukaryotic translation initiation factor 4E4): implicated via orthology, IEA based on Eif4e (Rno)
- wupA: implicated, CEA (wupA<hdp-2>) PMID:21183476
- Octbeta1R: implicated via orthology, IEA based on ADRB3 (Hsa)
- Not1: implicated, CEA (P{GD4070}unspecified) PMID:32471864
- Octbeta2R: implicated via orthology, IEA based on ADRB2 (Hsa), ADRB3 (Hsa); IEA based on ADRB1 (Hsa), ADRB2 (Hsa), ADRB3 (Hsa), Adrb1 (Rno) | marker via orthology, IEA based on ADRB1 (Hsa)
- hep: implicated, CEA (P{UAS-Hep.Act}unspecified) PMID:34439547
- CG6126: marker via orthology, IEA based on Slc22a5 (Rno)
- CG2641: implicated via orthology, IEA based on Txnip (Rno)
- CG18417: implicated via orthology, IEA based on CPB2 (Hsa)
- Sh: implicated via orthology, IEA based on Kcna5 (Rno)
- Tace: marker via orthology, IEA based on Adam17 (Rno)
- CrebB: implicated via orthology, IEA based on CREM (Hsa)
- fw (furrowed): marker via orthology, IEA based on SELP (Hsa)
- Pi3K92E: implicated, CEA (P{UAS-Pi3K92E.CAAX}unspecified) PMID:34439547
- polybromo: marker via orthology, IEA based on Pbrm1 (Rno)
- Epac: marker via orthology, IEA based on Rapgef3 (Rno)
- awd: marker via orthology, IEA based on Nme1 (Rno)
- Pkcdelta (Protein kinase C delta): implicated via orthology, IEA based on Prkcd (Rno)
- Gs1: implicated via orthology, IEA based on GLUL (Hsa)
- Act79B: marker via orthology, IEA based on Acta1 (Rno)
- CG4630: marker via orthology, IEA based on Slc22a5 (Rno)
- Ras85D: implicated, CEA (P{UAS-Ras85D.V12}unspecified) PMID:34439547
- Spn88Eb: implicated via orthology, IEA based on Agt (Rno), SERPINA1 (Hsa)
- CG34448: implicated via orthology, IEA based on LIPC (Hsa)
- CanB2: implicated via orthology, IEA based on PPP3R1 (Hsa), Ppp3r1 (Rno)
- eIF4E5: implicated via orthology, IEA based on Eif4e (Rno)
- Stat92E: marker via orthology, IEA based on Stat3 (Rno)
- Jra: marker via orthology, IEA based on Jun (Rno)
- CG32264: implicated via orthology, IEA based on PHACTR1 (Hsa) | marker via orthology, IEA based on PHACTR1 (Hsa)
- hth: marker via orthology, IEA based on MEIS1 (Hsa)
- up: implicated via orthology, IEA based on TNNT2 (Hsa)
- SERCA: marker via orthology, IEA based on Atp2a2 (Rno) | implicated, CEA (P{TRiP.JF01948}unspecified) PMID:25226390
- Act88F: marker via orthology, IEA based on Acta1 (Rno)
- arm: implicated via orthology, IEA based on JUP (Hsa)
- cysu: marker via orthology, IEA based on MPO (Hsa)
- CG4829: marker via orthology, IEA based on GGT1 (Hsa)
- raskol: implicated via orthology, IEA based on DAB2IP (Hsa)
- bt: implicated via orthology, IEA based on Ttn (Rno)
- Hsp23: implicated via orthology, IEA based on Cryab (Rno)
- Atg16: marker via orthology, IEA based on Atg16l1 (Rno)
- Klf15: marker via orthology, IEA based on Klf15 (Rno)
- stj: marker via orthology, IEA based on CACNA2D2 (Hsa), Cacna2d2 (Rno) | implicated via orthology, IEA based on Cacna2d2 (Rno)
- Acer: marker via orthology, IEA based on Ace (Rno), Ace2 (Rno) | implicated via orthology, IEA based on ACE (Hsa), ACE2 (Hsa); IEA based on ACE (Hsa), Ace (Rno)
- mTor: implicated via orthology, IEA based on Mtor (Rno)
- l(2)efl: implicated via orthology, IEA based on Cryab (Rno)
- Spn43Aa: implicated via orthology, IEA based on Agt (Rno), SERPINA1 (Hsa)
- gb: marker via orthology, IEA based on Slc7a5 (Rno)
- Cyp303a1: implicated via orthology, IEA based on CYP2C19 (Hsa); IEA based on CYP2J2 (Hsa)
- Rac1: implicated via orthology, IEA based on Rac1 (Rno)
- Pkc53E: implicated via orthology, IEA based on Prkca (Rno), Prkcb (Rno)
- Nepl15: marker via orthology, IEA based on Ece1 (Rno)
- CG10163: marker via orthology, IEA based on Lpl (Rno) | implicated via orthology, IEA based on LIPC (Hsa)
- Atpalpha: implicated via orthology, IEA based on Atp1a2 (Rno)
- Tom70: marker via orthology, IEA based on Tomm70 (Rno)
- Akr1B: implicated via orthology, IEA based on Akr1b1 (Rno)
- Ih: marker via orthology, IEA based on Hcn2 (Rno), Hcn4 (Rno)
- atk: implicated via orthology, IEA based on IGFALS (Hsa)
- Tak1: marker via orthology, IEA based on Map3k7 (Rno)
- CG10211 (uncharacterized protein): marker via orthology, IEA based on MPO (Hsa)
- Men: marker via orthology, IEA based on Me1 (Rno), Me2 (Rno)
- Rho1: marker via orthology, IEA based on Rhoa (Rno)
- Gtpx: marker via orthology, IEA based on GPX4 (Hsa)
- Spn85F: marker via orthology, IEA based on SERPINF1 (Hsa)
- CG13133: implicated via orthology, IEA based on Cryab (Rno)
- cd: marker via orthology, IEA based on MPO (Hsa)
- CAH9 (Carbonic anhydrase 9): marker via orthology, IEA based on Ca9 (Rno)
- Eaat1: marker via orthology, IEA based on Slc1a5 (Rno)
- Atf3: implicated via orthology, IEA based on ATF3 (Hsa)
- ATPsynCF6: marker via orthology, IEA based on Atp5pf (Rno)
- CG18747: implicated via orthology, IEA based on Txnip (Rno)
- Timp: marker via orthology, IEA based on Timp1 (Rno), Timp4 (Rno)
- CG17633: implicated via orthology, IEA based on CPB2 (Hsa)
- sima: marker via orthology, IEA based on Hif1a (Rno)
- Corin: implicated via orthology, IEA based on CORIN (Hsa) | marker via orthology, IEA based on Corin (Rno)
- Delta: marker via orthology, IEA based on Dll4 (Rno)
- ry: implicated via orthology, IEA based on XDH (Hsa)
- Atg6: marker via orthology, IEA based on Becn1 (Rno)
- Tl: implicated via orthology, IEA based on Tlr2 (Rno)
- Pten (Phosphatase and tensin homolog): implicated via orthology, IEA based on Pten (Rno)
- D: implicated via orthology, IEA based on Sox2 (Rno)
- knk: marker via orthology, IEA based on THBD (Hsa)
- Opa1: marker via orthology, IEA based on Opa1 (Rno)
- Arp53D: marker via orthology, IEA based on Acta1 (Rno)
- Spn42Dc: implicated via orthology, IEA based on Agt (Rno)
- CG8563 (uncharacterized protein): implicated via orthology, IEA based on CPB2 (Hsa)
- Nhe2: implicated via orthology, IEA based on Slc9a3 (Rno)
- LRP1: implicated via orthology, IEA based on LRP1 (Hsa)
- CG8562: implicated via orthology, IEA based on CPB2 (Hsa)
- CG4896: marker via orthology, IEA based on Rbm10 (Rno)
- mnd (minidiscs): marker via orthology, IEA based on Slc7a5 (Rno)
- CG5665: implicated via orthology, IEA based on LIPC (Hsa) | marker via orthology, IEA based on Lpl (Rno)
- CG10104: marker via orthology, IEA based on Ren (Rno)
- AMPdeam: implicated via orthology, IEA based on AMPD1 (Hsa)
- Mondo: implicated via orthology, IEA based on MLXIP (Hsa), MLXIPL (Hsa)
- Cat (Catalase): marker via orthology, IEA based on Cat (Rno)
- CG10116: implicated via orthology, IEA based on LIPC (Hsa)
- Snmp2: implicated via orthology, IEA based on CD36 (Hsa); IEA based on Cd36 (Rno) | marker via orthology, IEA based on CD36 (Hsa), Cd36 (Rno)
- gskt (gasket): implicated via orthology, IEA based on Gsk3b (Rno)
- Hsp67Bc: implicated via orthology, IEA based on Cryab (Rno)
- Cyt-b5-r: marker via orthology, IEA based on Fads2 (Rno)
- CG7497: implicated via orthology, IEA based on Ptger2 (Rno), Ptgir (Rno)
- babo: marker via orthology, IEA based on Acvr1b (Rno)
- CG32379: implicated via orthology, IEA based on CPB2 (Hsa)
- AnxB11: marker via orthology, IEA based on Anxa5 (Rno)
- Hsp60A (Heat shock protein 60A): marker via orthology, IEA based on Hspd1 (Rno) | implicated via orthology, IEA based on HSPD1 (Hsa)
- Ance-5: implicated via orthology, IEA based on ACE (Hsa)
- Sod2: implicated via orthology, IEA based on Sod2 (Rno)
- CG13950: implicated via orthology, IEA based on LGALS2 (Hsa)
- bi: implicated via orthology, IEA based on TBX2 (Hsa)
- Spn27A: marker via orthology, IEA based on SERPINF2 (Hsa) | implicated via orthology, IEA based on Agt (Rno), SERPINA1 (Hsa)
- brm: marker via orthology, IEA based on Smarca4 (Rno)
- Hsp26 (Heat shock protein 26): implicated via orthology, IEA based on Cryab (Rno)
- CG43366: marker via orthology, IEA based on SERPINF1 (Hsa)
- Gpxl: marker via orthology, IEA based on GPX1 (Hsa), GPX3 (Hsa)
- hop: marker via orthology, IEA based on Jak2 (Rno)
- Toll-9: implicated via orthology, IEA based on Tlr2 (Rno)
- Hsc70-1: implicated via orthology, IEA based on HSPA1A (Hsa)
- Nepl19: marker via orthology, IEA based on Ece1 (Rno)
- Spn28F: implicated via orthology, IEA based on Agt (Rno), SERPINA1 (Hsa)
- mys: implicated via orthology, IEA based on ITGB3 (Hsa)
- HDAC4: marker via orthology, IEA based on Hdac5 (Rno)
- Mrtf: marker via orthology, IEA based on Mrtfa (Rno)
- Dif: implicated via orthology, IEA based on Rela (Rno)
- Act87E: marker via orthology, IEA based on Acta1 (Rno)
- Hand: marker via orthology, IEA based on Hand1 (Rno), Hand2 (Rno)
- dap: marker via orthology, IEA based on Cdkn1b (Rno)
- p120ctn: marker via orthology, IEA based on Ctnnd1 (Rno)
- CG11241: implicated via orthology, IEA based on AGXT2 (Hsa)
- Ant2: implicated via orthology, IEA based on Slc25a4 (Rno) | marker via orthology, IEA based on SLC25A4 (Hsa)
- Ca-alpha1T: marker via orthology, IEA based on Cacna1g (Rno)
- Glyp: implicated via orthology, IEA based on Pygm (Rno)
- scb: implicated via orthology, IEA based on ITGA2 (Hsa)
- Sirt6: marker via orthology, IEA based on Sirt6 (Rno)
- eIF4E1: implicated via orthology, IEA based on Eif4e (Rno)
- Rok: implicated via orthology, IEA based on Rock1 (Rno), Rock2 (Rno)
- CG17928: marker via orthology, IEA based on Fads1 (Rno)
- Dys: implicated via orthology, IEA based on Dmd (Rno)
- Mcr: implicated via orthology, IEA based on A2m (Rno) | marker via orthology, IEA based on A2M (Hsa)
- Ance-3: implicated via orthology, IEA based on ACE (Hsa), ACE2 (Hsa); IEA based on ACE (Hsa) | marker via orthology, IEA based on Ace2 (Rno)
- Rac2: implicated via orthology, IEA based on Rac1 (Rno)
- Spn28B: implicated via orthology, IEA based on Agt (Rno), SERPINA1 (Hsa)
- whd: marker via orthology, IEA based on Cpt1a (Rno)
- CG5162: implicated via orthology, IEA based on LIPC (Hsa) | marker via orthology, IEA based on Lpl (Rno)
- Akt: implicated via orthology, IEA based on Akt1 (Rno)
- aPKC: implicated via orthology, IEA based on Prkcz (Rno)
- mof (males absent on the first): implicated via orthology, IEA based on KAT8 (Hsa)
- CG1894: implicated via orthology, IEA based on KAT8 (Hsa)
- Sur: marker via orthology, IEA based on Abcc9 (Rno)
- CG7560 (uncharacterized protein): implicated via orthology, IEA based on MTHFR (Hsa)
- Muc12Ea: marker via orthology, IEA based on MUC1 (Hsa)
- CG31715: marker via orthology, IEA based on Mtpn (Rno)
- Atg5: marker via orthology, IEA based on Atg5 (Rno)
- mnb: marker via orthology, IEA based on Dyrk1a (Rno)
- Pu: implicated via orthology, IEA based on GCH1 (Hsa)
- CG1640: marker via orthology, IEA based on Gpt (Rno)
- Hsp60D: marker via orthology, IEA based on Hspd1 (Rno) | implicated via orthology, IEA based on HSPD1 (Hsa)
- Hsl: implicated via orthology, IEA based on Lipe (Rno)
- Spn28Dc: marker via orthology, IEA based on Serpine1 (Rno) | implicated via orthology, IEA based on SERPINA1 (Hsa), Serpine1 (Rno)
- Src42A: marker via orthology, IEA based on Lyn (Rno)
- Oda: implicated via orthology, IEA based on OAZ1 (Hsa)
- pho: implicated via orthology, IEA based on Yy1 (Rno)
- EcR: marker via orthology, IEA based on NR1H3 (Hsa) | implicated via orthology, IEA based on NR1H3 (Hsa)
- Ho: implicated via orthology, IEA based on HMOX1 (Hsa) | marker via orthology, IEA based on HMOX1 (Hsa), Hmox1 (Rno)
- sra: implicated via orthology, IEA based on Rcan1 (Rno)
- Ank: implicated via orthology, IEA based on ANK2 (Hsa)
- Dsp1: implicated via orthology, IEA based on HMGB1 (Hsa)
- Pde1c: marker via orthology, IEA based on Pde1a (Rno)
- Mtp: implicated via orthology, IEA based on MTTP (Hsa)
- CanA-14F: implicated via orthology, IEA based on PPP3CB (Hsa), Ppp3ca (Rno), Ppp3cb (Rno)
- Spn28Da: implicated via orthology, IEA based on Agt (Rno), SERPINA1 (Hsa)
- nec: implicated via orthology, IEA based on Agt (Rno), SERPINA1 (Hsa)
- Ca-Ma2d (Ca[2+] channel Muscle-specific alpha2/delta subunit): marker via orthology, IEA based on CACNA2D2 (Hsa), Cacna2d2 (Rno) | implicated via orthology, IEA based on Cacna2d2 (Rno)
- CG14740: implicated via orthology, IEA based on Cs (Rno)
- mew: marker via orthology, IEA based on Itga3 (Rno)
- CG7423: marker via orthology, IEA based on Mtpn (Rno)
- CG18746 (uncharacterized protein): implicated via orthology, IEA based on Txnip (Rno)
- CG18745: implicated via orthology, IEA based on Txnip (Rno)
- Cnot4: implicated, CEA (P{TRiP.JF03203}unspecified) PMID:32471864
- twin: implicated, CEA (P{TRiP.HMS00493}unspecified) PMID:32471864
- spn-B: implicated via orthology, IEA based on XRCC3 (Hsa)
- CanB: implicated via orthology, IEA based on PPP3R1 (Hsa), Ppp3r1 (Rno)
- CG18095: implicated via orthology, IEA based on IGFALS (Hsa)
- Calx: implicated via orthology, IEA based on Slc8a1 (Rno)
- SLC22A: marker via orthology, IEA based on Slc22a5 (Rno)
- srl: implicated via orthology, IEA based on Ppargc1a (Rno)
- CG31183 (uncharacterized protein): marker via orthology, IEA based on Npr1 (Rno)
- mfas: marker via orthology, IEA based on Postn (Rno)
- eIF4E3: implicated via orthology, IEA based on Eif4e (Rno)
- sgg: implicated via orthology, IEA based on Gsk3b (Rno)
- Hsp22: implicated via orthology, IEA based on Cryab (Rno)
- Mhc: marker via orthology, IEA based on MYH7 (Hsa), Myh4 (Rno), Myh6 (Rno), Myh7 (Rno) | implicated via orthology, IEA based on MYH15 (Hsa)
- CG1492: marker via orthology, IEA based on GGT1 (Hsa)
- sand: implicated, CEA (PBac{RB}sand<e00867>) PMID:30153110
- Fak: marker via orthology, IEA based on Ptk2 (Rno), Ptk2b (Rno)
- Nepl12: marker via orthology, IEA based on Ece1 (Rno)
- qua: marker via orthology, IEA based on Gsn (Rno)
- Tehao: implicated via orthology, IEA based on Tlr2 (Rno)
- CG42346: implicated via orthology, IEA based on IGFALS (Hsa)
- CG34355: marker via orthology, IEA based on THBD (Hsa)
- Hmgcr: implicated via orthology, IEA based on HMGCR (Hsa)
- CG42264: implicated via orthology, IEA based on CPB2 (Hsa)
- Cyp305a1: implicated via orthology, IEA based on CYP2J2 (Hsa); IEA based on CYP2C19 (Hsa)
- bsk: marker via orthology, IEA based on Mapk8 (Rno)
- Gel: marker via orthology, IEA based on Gsn (Rno)
- conv: implicated via orthology, IEA based on IGFALS (Hsa)
- Cyp304a1: implicated via orthology, IEA based on CYP2C19 (Hsa)
- CG4461: implicated via orthology, IEA based on Cryab (Rno)
- Hsf: implicated via orthology, IEA based on Hsf1 (Rno)
- N: marker via orthology, IEA based on Notch1 (Rno)
- JhI-21: marker via orthology, IEA based on Slc7a5 (Rno)
- Try29F: implicated via orthology, IEA based on KLK1 (Hsa)
- CG2993: implicated via orthology, IEA based on Txnip (Rno)
- Act57B: marker via orthology, IEA based on Acta1 (Rno)
- LpR2: marker via orthology, IEA based on Vldlr (Rno)
- CG5863: marker via orthology, IEA based on Ren (Rno)
- Pde11: implicated via orthology, IEA based on Pde5a (Rno) | marker via orthology, IEA based on PDE5A (Hsa)
- Marf: marker via orthology, IEA based on Mfn1 (Rno), Mfn2 (Rno)
- SF2: marker via orthology, IEA based on Srsf1 (Rno)
- Irk1: implicated via orthology, IEA based on KCNJ8 (Hsa) | marker via orthology, IEA based on Kcnj11 (Rno), Kcnj8 (Rno)
- Coq7: marker via orthology, IEA based on Coq7 (Rno)
- Cyp18a1: implicated via orthology, IEA based on CYP2C19 (Hsa); IEA based on CYP2J2 (Hsa)
- sxc (super sex combs): marker via orthology, IEA based on Ogt (Rno)
- Spn55B: implicated via orthology, IEA based on Agt (Rno), SERPINA1 (Hsa)
- cDIP: implicated via orthology, IEA based on IGFALS (Hsa)
- spok (spookier): implicated via orthology, IEA based on Cyp1b1 (Rno) | marker via orthology, IEA based on Cyp1a1 (Rno), Cyp1b1 (Rno)
- S6k: marker via orthology, IEA based on Rps6kb1 (Rno)
- kdn: implicated via orthology, IEA based on Cs (Rno)
- CG18748: implicated via orthology, IEA based on Txnip (Rno)
- twi: marker via orthology, IEA based on Twist1 (Rno)
- cnc: marker via orthology, IEA based on Nfe2l2 (Rno)
- COX5B: marker via orthology, IEA based on Cox5b (Rno)
- tgo: marker via orthology, IEA based on Arnt (Rno)
- Gprk1: implicated via orthology, IEA based on Grk2 (Rno) | marker via orthology, IEA based on GRK2 (Hsa), Grk2 (Rno), Grk3 (Rno)
- cact: marker via orthology, IEA based on Nfkbia (Rno)
- AstC-R2: marker via orthology, IEA based on Oprk1 (Rno) | implicated via orthology, IEA based on Oprd1 (Rno)
- Rtel1: implicated via orthology, IEA based on RTEL1 (Hsa)
- Egfr: implicated via orthology, IEA based on Egfr (Rno) | marker via orthology, IEA based on ERBB2 (Hsa)
- ATPsynCF6L (ATP synthase, coupling factor 6-like): marker via orthology, IEA based on Atp5pf (Rno)
- Aldh (Aldehyde dehydrogenase): marker via orthology, IEA based on Aldh2 (Rno)
- PKD: implicated via orthology, IEA based on PRKD1 (Hsa) | marker via orthology, IEA based on Prkd1 (Rno)
- Ork1: marker via orthology, IEA based on Kcnk2 (Rno)
- spo: implicated via orthology, IEA based on Cyp1b1 (Rno) | marker via orthology, IEA based on Cyp1a1 (Rno), Cyp1b1 (Rno)
- GlcT: marker via orthology, IEA based on Ugcg (Rno)
- CG14882: implicated via orthology, IEA based on MTRR (Hsa)
- para: implicated via orthology, IEA based on SCN5A (Hsa)
- Dh44-R1: marker via orthology, IEA based on Crhr2 (Rno)
- CG4887: marker via orthology, IEA based on Rbm10 (Rno)
- Spn38F: implicated via orthology, IEA based on Agt (Rno), SERPINA1 (Hsa)
- Nepl7: marker via orthology, IEA based on Ece1 (Rno)
- RyR: implicated via orthology, IEA based on RYR2 (Hsa), Ryr2 (Mmu); IEA based on RYR1 (Hsa)
- eIF4G1: marker via orthology, IEA based on Eif4g1 (Rno)
- ko: implicated via orthology, IEA based on STOX1 (Hsa)
- Galphai: implicated via orthology, IEA based on Gnai2 (Rno)
- CG8560: implicated via orthology, IEA based on CPB2 (Hsa)
- Orct (Organic cation transporter): marker via orthology, IEA based on Slc22a5 (Rno)
- Ance-4: implicated via orthology, IEA based on ACE (Hsa)
- ss: marker via orthology, IEA based on Ahr (Rno)
- rl: implicated via orthology, IEA based on Mapk1 (Rno)
- AMPKalpha: marker via orthology, IEA based on Prkaa2 (Rno)
- Spn47C: implicated via orthology, IEA based on Agt (Rno), SERPINA1 (Hsa)
- CG7458: marker via orthology, IEA based on Slc22a5 (Rno)
- CG13282 (uncharacterized protein): marker via orthology, IEA based on Lpl (Rno) | implicated via orthology, IEA based on LIPC (Hsa)
- Ogg1: implicated via orthology, IEA based on OGG1 (Hsa)
- CG10621: implicated via orthology, IEA based on MTR (Hsa)
- CG18258: implicated via orthology, IEA based on LIPC (Hsa) | marker via orthology, IEA based on Lpl (Rno)
- yki: implicated, CEA (P{UAS-yki}unspecified) PMID:34439547
- Spn28Db: implicated via orthology, IEA based on SERPINA1 (Hsa)
- CG17134: marker via orthology, IEA based on Ren (Rno)
- Ance-2: implicated via orthology, IEA based on ACE (Hsa)
- Ance: implicated via orthology, IEA based on ACE (Hsa); IEA based on ACE (Hsa), Ace (Rno) | marker via orthology, IEA based on Ace (Rno), Ace2 (Rno)
- eIF4E7: implicated via orthology, IEA based on Eif4e (Rno)
- skd: marker via orthology, IEA based on Med13 (Rno)
- Hsp60B: marker via orthology, IEA based on Hspd1 (Rno) | implicated via orthology, IEA based on HSPD1 (Hsa)
- ATPsyndelta: marker via orthology, IEA based on Atp5f1d (Rno)
- Nepl21: marker via orthology, IEA based on Ece1 (Rno)
- AnxB9: marker via orthology, IEA based on Anxa5 (Rno)
- Nos: implicated via orthology, IEA based on Nos1 (Rno), Nos3 (Rno); IEA based on NOS3 (Hsa) | marker via orthology, IEA based on NOS2 (Hsa), Nos1 (Rno), Nos3 (Rno)
- fzo (fuzzy onions): marker via orthology, IEA based on Mfn2 (Rno)
- CG3108: implicated via orthology, IEA based on CPB2 (Hsa)
- Fkbp12: marker via orthology, IEA based on Fkbp1b (Rno)
- sesB: implicated via orthology, IEA based on Slc25a4 (Rno) | marker via orthology, IEA based on SLC25A4 (Hsa)
- Sox102F: implicated, CEA (P{TRiP.JF02118}unspecified) PMID:23696452
- CG31954: implicated via orthology, IEA based on KLK1 (Hsa)
- ACC: marker via orthology, IEA based on Acacb (Rno)
- Gnf1: marker via orthology, IEA based on Rfc1 (Rno)
- Takl1: marker via orthology, IEA based on Map3k7 (Rno)
- if: implicated via orthology, IEA based on ITGAV (Hsa)
- SerT: implicated via orthology, IEA based on SLC6A4 (Hsa)
- CanA1: implicated via orthology, IEA based on PPP3CB (Hsa), Ppp3cb (Rno)
- Decay: marker via orthology, IEA based on Casp3 (Rno)
- stol: marker via orthology, IEA based on CACNA2D2 (Hsa), Cacna2d2 (Rno) | implicated via orthology, IEA based on Cacna2d2 (Rno)
- E(z): marker via orthology, IEA based on Ezh2 (Rno)
- Octbeta3R: implicated via orthology, IEA based on ADRB1 (Hsa), ADRB2 (Hsa), ADRB3 (Hsa), Adrb1 (Rno); IEA based on ADRB2 (Hsa), ADRB3 (Hsa) | marker via orthology, IEA based on ADRB1 (Hsa)
- CG8539 (uncharacterized protein): implicated via orthology, IEA based on CPB2 (Hsa)

Disease: heart disease
A cardiovascular system disease that involves the heart.
Identifier: DOID:114
Synonyms: cardiac disease; cardiac diseases; heart diseases
Parent terms: is a thoracic disease; is a cardiovascular system disease
Child terms with annotated genes: hereditary systemic amyloidosis 1 (1); cardiomyopathy (463); endocardium disease (11); FICUS syndrome (1); GM1 gangliosidosis type 1 (2); agenesis of corpus callosum, cardiac, ocular, and genital syndrome (1); lethal congenital glycogen storage disease of heart (1); heart conduction disease (97); endocarditis (3); cystic echinococcosis (3); congenital heart disease (316); heart valve disease (190); congestive heart failure (232); Cardiac Arrhythmias (90); Cardiomegaly (207); Ventricular Outflow Obstruction (158); Myocardial Ischemia (312)
